Organism: Homo sapiens
Source: Enrichr library ARCHS4 IDG Coexp
Set type: genes whose expression correlates most with the named gene across public RNA-seq samples
Resource: http://amp.pharm.mssm.edu/archs4

Genes (299):
ABAT, ABCG8, AC006042.8, AC208162.1, AC225828.1, AC254847.1, ACVR1C, ADAM22, ADAM23, ADCY1, ADCY5, ADGRB3, ADGRV1, AGXT, AJAP1, AKAP11, AKAP5, AKAP6, ANK2, ANK3, ANKRD18A, ANKRD20A2P, ANKRD34B, ANKS1B, APBA1,
APC, APOC1, APOC4, APOE, AQP4, ARAP2, ARHGAP20, ARHGAP32, ARHGEF9, ARNT2, ARPP19, ARPP21, ASH1L, ASTN1, ATP1A2, ATP2B1, ATP2B2, ATP2B3, ATP8A1, ATP9A, ATRNL1, BLTP1, BMPR2, BSN, BTBD8,
C3P1, C4orf50, C5orf63, CACNA1B, CACNA1E, CACNA2D3, CACNB4, CADM2, CALM1, CALN1, CAMK4, CAMKV, CAMSAP2, CDKL5, CDR1, CHL1, CHN1, CIT, CLVS2, CNKSR2, COCH, COL25A1, CPNE5, CSMD1, CYP2D6,
DCLK3, DGKB, DGKH, DGKI, DKK3, DLG2, DLG4, DLGAP2, DNAJC6, DNM3, DOCK3, DOCK4, DOK6, DRD1, DRD2, DRP2, DST, DTNA, ELMOD1, EPB41L2, EPHA6, ETNPPL, EXOC6B, F12, F2,
F7, FAM135B, FAT3, FETUB, FMNL2, FRMPD4, FRRS1L, FRY, FUT9, GABBR1, GABRA4, GABRA5, GABRG1, GAD2, GAS7, GCKR, GNAL, GNAO1, GNG7, GPC5, GPR12, GPR155, GPR158, GPR52, GPR6,
GRIA2, GRIN2A, GRIN2B, GRM5, GUCY1A1, GUCY1A2, GXYLT1P3, HAAO, HAO2, HECTD4, HERC1, HIPK2, HPCA, HSPA12A, HTR4, HYDIN2, IDS, INHBC, INPP5A, ITIH1, ITPR1, JAKMIP1, JAKMIP3, JPH4, KCNA1,
KCNA2, KCNA4, KCNAB1, KCNB1, KCND2, KCNH1, KCNH4, KCNIP2, KCNN3, KCNQ3, KCNQ5, KCNS2, KCTD16, KIF1B, KIF5A, KSR2, LMBRD2, LONRF2, LRP1B, LRRC7, LRTM2, MAP1A, MAP2, MAPK1, MAPK4,
MBNL2, MCTP1, MPRIP, MRTFB, MTRNR2L1, MTURN, MYCBP2, MYO5A, MYO9A, MYT1L, NALCN, NCDN, NECAB1, NGEF, NSG2, NTRK3, OPCML, PCDH10, PCDH9, PCDHGC5, PCLO, PCP4, PDE10A, PDE1B, PDE7B,
PDZD2, PEG3, PENK, PGLYRP2, PHYHIP, PKP4, PLCB1, PLG, PPARGC1A, PPP1R1B, PPP1R9A, PPP2R2B, PPP2R2C, PPP3CA, PPP3R1, PREPL, PREX2, PRKCB, PSD3, PTPN5, PURA, RANBP3L, RAP1GAP, RAPGEF4, RAPGEF5,
RASD2, RASGRF2, RBFOX1, RCAN2, REPS2, RGS7BP, RGS8, RIC8B, RIMS1, ROCK2, RP11-327P2.7, RP11-359E7.3, RYR2, RYR3, SACS, SCN1A, SCN2A, SCN2B, SCN4B, SCN8A, SEC14L2, SEC14L5, SECISBP2L, SERPINC1, SESN3,
SGIP1, SHBG, SHISA7, SIK3, SIPA1L1, SLC1A2, SLC1A3, SLC22A1, SLC22A7, SLC24A2, SLC35F3, SLC9A7, SMIM10L2A, SORBS1, SORCS3, SOWAHA, SPARCL1, SPTAN1, SPTBN1, ST8SIA3, STRIP2, STRN, STXBP5L, STXBP6, SV2C,
SYN2, SYNDIG1L, SYNE1, SYNJ1, SYNPR, SYT16, SYT7, TANC2, TCAF1, TJP1, TMOD2, TMPRSS6, TMTC1, TNIK, TTLL11, TTLL7, UNC13A, UNC80, WDFY3, WDR17, ZFHX3, ZNF365, ZNF385B, ZNF483

Set: GPR88 IDG GPCR ARCHS4 coexpression
